Organism: Homo sapiens
Source: Enrichr library Rare Diseases GeneRIF ARCHS4 Predictions
Set type: genes associated with a disease
Resource: https://www.ncbi.nlm.nih.gov/gene/about-generif

Genes (200):
ABCA7, ABTB1, ADAM8, ADCY7, ADGRE2, ADGRE5, AKNA, ALOX5, ANAPC2, AP5B1, APOBR, ARAP1, ARHGAP27, ARHGAP30, ARHGAP4, ARHGAP45, ARHGEF1, ARHGEF2, ARRB2, ATG16L2, ATP2A3, BCL3, BTK, C11orf21, CCDC88B,
CCND3, CDC42SE1, CFP, CHST11, CLASRP, CMTR1, CORO1A, CRTC2, CSF2RB, CSK, CSNK1G2, CTDSP1, CYTH1, CYTH4, DCAF15, DENND3, DENND4B, DNM2, DOCK2, DOCK8, DOK3, EFHD2, EHBP1L1, ELF4, ELL,
EML3, FAM117A, FAM53B, FBRS, FERMT3, FGR, FMNL1, GAK, GMIP, GNAI2, GPSM3, GRK2, GRK6, GYPC, HCK, HCLS1, HDAC7, HLA-B, HLA-E, ICAM3, IKZF1, IL17RA, INPP5D, IRAK3, ITGAX,
KDM2A, KDM6B, KHNYN, KLF13, LAPTM5, LCP1, LCP2, LDB1, LGALS9, LILRB2, LILRB3, LRCH4, LYL1, LYN, MAN2B1, MAP3K3, MAPKAPK2, MBNL1, MCL1, MED25, MGAT1, MOB3C, MPP1, MSN, MYO1F,
MYO1G, MYO9B, NADK, NBEAL2, NCF1, NCF1B, NCF2, NCF4, NCKAP1L, NCOA4, NFE2, NLRC5, NOD2, NOP53, NRROS, NUP210, OGFR, P2RX1, PACS1, PARVG, PBX2, PICALM, PIK3CD, PIK3CG, PIK3R5,
PIM1, PLCB2, PPM1F, PPP1R18, PPP6R1, PRKCD, PRMT2IP, PTK2B, PTPN6, R3HDM4, RAB35, RARA, RASAL3, RASGRP2, RASSF5, RBM38, RELT, REXO1, RHOG, RIN3, RNF166, RP11-488L18.4, RPS6KA1, SBNO2, SF1,
SH3BP1, SHKBP1, SIPA1, SLC12A6, SLC25A37, SMAP2, SP1, SPI1, SPN, STAT5A, STAT5B, STAT6, STK40, STX11, STXBP2, SUN2, SYK, TAGLN2, TAL1, TBXAS1, TCIRG1, TGFB1, THEMIS2, TLN1, TLR2,
TLR8, TMC6, TMEM164, TNFRSF14, TNFRSF1B, TNIP1, TRAPPC10, TRAPPC14, TREML2, TRIM25, TYK2, UBA7, UBALD2, UNC13D, UNC93B1, UPF1, VASP, VSIR, WAS, WDR81, WDTC1, WIPF1, XPO6, ZDHHC18, ZNF592

Gene list: Gata1 Gene
